Organism: Homo sapiens
Source: Harmonizome dataset HMDB Metabolites of Enzymes
Set type: metabolite
Association: protein-metabolite associations by manual literature curation
Measurement: association by literature curation

Genes (34):
- APOA1 (apolipoprotein A1)
- APOA4 (apolipoprotein A4)
- APOA5 (apolipoprotein A5)
- APOB (apolipoprotein B)
- APOC3 (apolipoprotein C3)
- APOE (apolipoprotein E)
- CD36 (CD36 molecule (CD36 blood group))
- CEL (carboxyl ester lipase)
- CES1 (carboxylesterase 1)
- CETP (cholesteryl ester transfer protein)
- CPT1A (carnitine palmitoyltransferase 1A)
- CPT1B (carnitine palmitoyltransferase 1B)
- CPT2 (carnitine palmitoyltransferase 2)
- DGAT1 (diacylglycerol O-acyltransferase 1)
- DGAT2 (diacylglycerol O-acyltransferase 2)
- LIPA (lipase A, lysosomal acid type)
- LIPC (lipase C, hepatic type)
- LIPE (lipase E, hormone sensitive type)
- LIPF (lipase F, gastric type)
- LIPG (lipase G, endothelial type)
- LPL (lipoprotein lipase)
- MGLL (monoglyceride lipase)
- MOGAT1 (monoacylglycerol O-acyltransferase 1)
- MOGAT2 (monoacylglycerol O-acyltransferase 2)
- MOGAT3 (monoacylglycerol O-acyltransferase 3)
- MTTP (microsomal triglyceride transfer protein)
- P4HB (prolyl 4-hydroxylase subunit beta)
- PLB1 (phospholipase B1)
- PNLIP (pancreatic lipase)
- PNLIPRP1 (pancreatic lipase related protein 1)
- PNLIPRP2 (pancreatic lipase related protein 2 (gene/pseudogene))
- PNPLA3 (patatin like domain 3, 1-acylglycerol-3-phosphate O-acyltransferase)
- PNPLA4 (patatin like domain 4, phospholipase and triacylglycerol lipase)
- SLC27A1 (solute carrier family 27 member 1)

Set: TG(22:5(7Z,10Z,13Z,16Z,19Z)/20:5(5Z,8Z,11Z,14Z,17Z)/o-18:0)
Link: http://www.hmdb.ca/metabolites/HMDB55884
